Adrenal carcinoma
Homo sapiens, miEAA, MNDR precursor

microRNAs (529):
hsa-let-7a-1, hsa-let-7a-2, hsa-let-7a-3, hsa-let-7b, hsa-let-7c, hsa-let-7d, hsa-let-7e, hsa-let-7f-1, hsa-let-7f-2, hsa-let-7g, hsa-let-7i, hsa-mir-1-1, hsa-mir-1-2, hsa-mir-100, hsa-mir-101-1, hsa-mir-101-2, hsa-mir-103a-1, hsa-mir-103a-2, hsa-mir-103b-1, hsa-mir-103b-2, hsa-mir-105-1, hsa-mir-105-2, hsa-mir-106a, hsa-mir-106b, hsa-mir-107,
hsa-mir-10a, hsa-mir-10b, hsa-mir-1179, hsa-mir-1181, hsa-mir-1183, hsa-mir-1202, hsa-mir-1207, hsa-mir-122, hsa-mir-1224, hsa-mir-1227, hsa-mir-1228, hsa-mir-1229, hsa-mir-1231, hsa-mir-1233-1, hsa-mir-1233-2, hsa-mir-1234, hsa-mir-124-1, hsa-mir-124-2, hsa-mir-124-3, hsa-mir-1245a, hsa-mir-1245b, hsa-mir-1246, hsa-mir-1249, hsa-mir-1256, hsa-mir-1258,
hsa-mir-125a, hsa-mir-125b-1, hsa-mir-125b-2, hsa-mir-126, hsa-mir-1260a, hsa-mir-1266, hsa-mir-127, hsa-mir-1271, hsa-mir-1273c, hsa-mir-1275, hsa-mir-128-1, hsa-mir-128-2, hsa-mir-1285-1, hsa-mir-1285-2, hsa-mir-1286, hsa-mir-129-1, hsa-mir-129-2, hsa-mir-1290, hsa-mir-1293, hsa-mir-1296, hsa-mir-1297, hsa-mir-1299, hsa-mir-1301, hsa-mir-1302-1, hsa-mir-1302-2,
hsa-mir-1302-3, hsa-mir-1302-4, hsa-mir-1302-5, hsa-mir-1302-6, hsa-mir-1302-7, hsa-mir-1302-8, hsa-mir-1303, hsa-mir-1305, hsa-mir-130a, hsa-mir-130b, hsa-mir-132, hsa-mir-1322, hsa-mir-1323, hsa-mir-133a-1, hsa-mir-133a-2, hsa-mir-133b, hsa-mir-134, hsa-mir-135a-1, hsa-mir-135a-2, hsa-mir-135b, hsa-mir-136, hsa-mir-137, hsa-mir-138-1, hsa-mir-138-2, hsa-mir-139,
hsa-mir-140, hsa-mir-141, hsa-mir-142, hsa-mir-143, hsa-mir-144, hsa-mir-145, hsa-mir-1469, hsa-mir-146a, hsa-mir-146b, hsa-mir-1471, hsa-mir-147a, hsa-mir-147b, hsa-mir-148a, hsa-mir-148b, hsa-mir-149, hsa-mir-150, hsa-mir-151a, hsa-mir-151b, hsa-mir-152, hsa-mir-153-1, hsa-mir-153-2, hsa-mir-154, hsa-mir-155, hsa-mir-15a, hsa-mir-15b,
hsa-mir-16-1, hsa-mir-16-2, hsa-mir-17, hsa-mir-181a-1, hsa-mir-181a-2, hsa-mir-181b-1, hsa-mir-181b-2, hsa-mir-181c, hsa-mir-181d, hsa-mir-182, hsa-mir-1827, hsa-mir-183, hsa-mir-184, hsa-mir-185, hsa-mir-186, hsa-mir-187, hsa-mir-188, hsa-mir-18a, hsa-mir-18b, hsa-mir-1909, hsa-mir-190a, hsa-mir-190b, hsa-mir-191, hsa-mir-1915, hsa-mir-192,
hsa-mir-193a, hsa-mir-193b, hsa-mir-194-1, hsa-mir-194-2, hsa-mir-195, hsa-mir-196a-1, hsa-mir-196a-2, hsa-mir-196b, hsa-mir-197, hsa-mir-198, hsa-mir-199a-1, hsa-mir-199a-2, hsa-mir-199b, hsa-mir-19a, hsa-mir-19b-1, hsa-mir-19b-2, hsa-mir-200a, hsa-mir-200b, hsa-mir-200c, hsa-mir-202, hsa-mir-204, hsa-mir-205, hsa-mir-206, hsa-mir-208a, hsa-mir-208b,
hsa-mir-20a, hsa-mir-20b, hsa-mir-21, hsa-mir-210, hsa-mir-211, hsa-mir-2110, hsa-mir-212, hsa-mir-214, hsa-mir-215, hsa-mir-216a, hsa-mir-216b, hsa-mir-217, hsa-mir-218-1, hsa-mir-218-2, hsa-mir-22, hsa-mir-221, hsa-mir-222, hsa-mir-223, hsa-mir-224, hsa-mir-2355, hsa-mir-23a, hsa-mir-23b, hsa-mir-24-1, hsa-mir-24-2, hsa-mir-25,
hsa-mir-26a-1, hsa-mir-26a-2, hsa-mir-26b, hsa-mir-27a, hsa-mir-27b, hsa-mir-28, hsa-mir-2861, hsa-mir-296, hsa-mir-297, hsa-mir-298, hsa-mir-299, hsa-mir-29a, hsa-mir-29b-1, hsa-mir-29b-2, hsa-mir-29c, hsa-mir-300, hsa-mir-301a, hsa-mir-301b, hsa-mir-302a, hsa-mir-302b, hsa-mir-302c, hsa-mir-302d, hsa-mir-302e, hsa-mir-302f, hsa-mir-30a,
hsa-mir-30b, hsa-mir-30c-1, hsa-mir-30c-2, hsa-mir-30d, hsa-mir-30e, hsa-mir-31, hsa-mir-3130-1, hsa-mir-3130-2, hsa-mir-3148, hsa-mir-3151, hsa-mir-3163, hsa-mir-3179-1, hsa-mir-3179-2, hsa-mir-3179-3, hsa-mir-3186, hsa-mir-3196, hsa-mir-32, hsa-mir-320a, hsa-mir-320b-1, hsa-mir-320b-2, hsa-mir-320c-1, hsa-mir-320c-2, hsa-mir-320d-1, hsa-mir-320d-2, hsa-mir-320e,
hsa-mir-323a, hsa-mir-323b, hsa-mir-324, hsa-mir-325, hsa-mir-326, hsa-mir-328, hsa-mir-329-1, hsa-mir-329-2, hsa-mir-330, hsa-mir-331, hsa-mir-335, hsa-mir-337, hsa-mir-338, hsa-mir-339, hsa-mir-33a, hsa-mir-33b, hsa-mir-340, hsa-mir-342, hsa-mir-345, hsa-mir-346, hsa-mir-34a, hsa-mir-34b, hsa-mir-34c, hsa-mir-361, hsa-mir-362,
hsa-mir-363, hsa-mir-365a, hsa-mir-365b, hsa-mir-367, hsa-mir-369, hsa-mir-370, hsa-mir-371a, hsa-mir-372, hsa-mir-373, hsa-mir-374a, hsa-mir-374b, hsa-mir-375, hsa-mir-376a-1, hsa-mir-376a-2, hsa-mir-376b, hsa-mir-376c, hsa-mir-377, hsa-mir-378a, hsa-mir-378b, hsa-mir-378c, hsa-mir-378d-1, hsa-mir-378d-2, hsa-mir-378e, hsa-mir-378f, hsa-mir-378g,
hsa-mir-378h, hsa-mir-378i, hsa-mir-379, hsa-mir-381, hsa-mir-382, hsa-mir-383, hsa-mir-384, hsa-mir-3940, hsa-mir-409, hsa-mir-410, hsa-mir-411, hsa-mir-421, hsa-mir-422a, hsa-mir-423, hsa-mir-424, hsa-mir-425, hsa-mir-4257, hsa-mir-429, hsa-mir-4306, hsa-mir-431, hsa-mir-432, hsa-mir-433, hsa-mir-448, hsa-mir-449a, hsa-mir-449b,
hsa-mir-449c, hsa-mir-450a-1, hsa-mir-450a-2, hsa-mir-450b, hsa-mir-451a, hsa-mir-451b, hsa-mir-452, hsa-mir-454, hsa-mir-455, hsa-mir-483, hsa-mir-484, hsa-mir-485, hsa-mir-487a, hsa-mir-487b, hsa-mir-488, hsa-mir-489, hsa-mir-490, hsa-mir-491, hsa-mir-492, hsa-mir-493, hsa-mir-494, hsa-mir-495, hsa-mir-497, hsa-mir-498, hsa-mir-499a,
hsa-mir-499b, hsa-mir-500a, hsa-mir-500b, hsa-mir-501, hsa-mir-502, hsa-mir-503, hsa-mir-504, hsa-mir-505, hsa-mir-506, hsa-mir-507, hsa-mir-508, hsa-mir-509-1, hsa-mir-509-2, hsa-mir-509-3, hsa-mir-510, hsa-mir-512-1, hsa-mir-512-2, hsa-mir-513a-1, hsa-mir-513a-2, hsa-mir-513b, hsa-mir-513c, hsa-mir-514a-1, hsa-mir-514a-2, hsa-mir-514a-3, hsa-mir-515-1,
hsa-mir-515-2, hsa-mir-516a-1, hsa-mir-516a-2, hsa-mir-516b-1, hsa-mir-516b-2, hsa-mir-517a, hsa-mir-517c, hsa-mir-518a-1, hsa-mir-518a-2, hsa-mir-518b, hsa-mir-518c, hsa-mir-518e, hsa-mir-518f, hsa-mir-519a-1, hsa-mir-519a-2, hsa-mir-519b, hsa-mir-519c, hsa-mir-519d, hsa-mir-519e, hsa-mir-520a, hsa-mir-520b, hsa-mir-520c, hsa-mir-520d, hsa-mir-520e, hsa-mir-520f,
hsa-mir-520g, hsa-mir-520h, hsa-mir-521-1, hsa-mir-521-2, hsa-mir-522, hsa-mir-523, hsa-mir-524, hsa-mir-525, hsa-mir-526a-1, hsa-mir-526a-2, hsa-mir-526b, hsa-mir-527, hsa-mir-532, hsa-mir-539, hsa-mir-542, hsa-mir-544a, hsa-mir-544b, hsa-mir-548a-1, hsa-mir-548a-2, hsa-mir-548a-3, hsa-mir-548b, hsa-mir-548c, hsa-mir-548d-1, hsa-mir-548d-2, hsa-mir-550a-1,
hsa-mir-550a-2, hsa-mir-550a-3, hsa-mir-550b-1, hsa-mir-550b-2, hsa-mir-551a, hsa-mir-552, hsa-mir-557, hsa-mir-561, hsa-mir-564, hsa-mir-567, hsa-mir-569, hsa-mir-570, hsa-mir-571, hsa-mir-572, hsa-mir-574, hsa-mir-575, hsa-mir-577, hsa-mir-583, hsa-mir-584, hsa-mir-590, hsa-mir-591, hsa-mir-592, hsa-mir-593, hsa-mir-595, hsa-mir-596,
hsa-mir-598, hsa-mir-599, hsa-mir-601, hsa-mir-602, hsa-mir-603, hsa-mir-605, hsa-mir-608, hsa-mir-610, hsa-mir-612, hsa-mir-614, hsa-mir-615, hsa-mir-616, hsa-mir-617, hsa-mir-621, hsa-mir-622, hsa-mir-624, hsa-mir-625, hsa-mir-628, hsa-mir-629, hsa-mir-630, hsa-mir-632, hsa-mir-633, hsa-mir-636, hsa-mir-637, hsa-mir-638,
hsa-mir-640, hsa-mir-642a, hsa-mir-642b, hsa-mir-646, hsa-mir-647, hsa-mir-648, hsa-mir-650, hsa-mir-652, hsa-mir-655, hsa-mir-657, hsa-mir-658, hsa-mir-659, hsa-mir-660, hsa-mir-661, hsa-mir-663a, hsa-mir-663b, hsa-mir-668, hsa-mir-671, hsa-mir-675, hsa-mir-7-1, hsa-mir-7-2, hsa-mir-7-3, hsa-mir-708, hsa-mir-711, hsa-mir-718,
hsa-mir-744, hsa-mir-758, hsa-mir-760, hsa-mir-765, hsa-mir-766, hsa-mir-767, hsa-mir-873, hsa-mir-874, hsa-mir-885, hsa-mir-9-1, hsa-mir-9-2, hsa-mir-9-3, hsa-mir-922, hsa-mir-92a-1, hsa-mir-92a-2, hsa-mir-92b, hsa-mir-93, hsa-mir-933, hsa-mir-938, hsa-mir-941-1, hsa-mir-941-3, hsa-mir-941-4, hsa-mir-942, hsa-mir-944, hsa-mir-95,
hsa-mir-96, hsa-mir-98, hsa-mir-99a, hsa-mir-99b
